3-phosphoinositide-dependent protein kinase activity
Macaca mulatta, Gene Ontology annotations

Phosphatidylinositol-3-phosphate-dependent catalysis of the reaction: ATP + a protein = ADP + a phosphoprotein.

Identifier: GO:0004676
Synonyms: phosphatidylinositol-3-phosphate protein kinase activity
Parent terms: is a protein serine/threonine kinase activity
Aspect: molecular function
Evidence codes: IEA electronic annotation

Genes annotated directly (1):
- PDPK1 (3-phosphoinositide dependent protein kinase 1): enables, IEA
